# RXRA SKNSH HG19

Organism: Homo sapiens
Source: ChEA3, ENCODE ChIP-seq library
Content: genes bound by the factor in one ENCODE ChIP-seq experiment

Putative targets (123):
- AAK1 (AP2 associated kinase 1)
- ABCA1 (ATP binding cassette subfamily A member 1)
- ABHD2 (abhydrolase domain containing 2, acylglycerol lipase)
- ACSL3 (acyl-CoA synthetase long chain family member 3)
- ADAMTS14 (ADAM metallopeptidase with thrombospondin type 1 motif 14)
- ANGPTL4 (angiopoietin like 4)
- ANKRD2 (ankyrin repeat domain 2)
- ANXA2 (annexin A2)
- ARHGAP22 (Rho GTPase activating protein 22)
- ASAP1 (ArfGAP with SH3 domain, ankyrin repeat and PH domain 1)
- ATXN2 (ataxin 2)
- BABAM2 (BRISC and BRCA1 A complex member 2)
- BCL3 (BCL3 transcription coactivator)
- BDKRB1 (bradykinin receptor B1)
- BHLHE40 (basic helix-loop-helix family member e40)
- BTBD19 (BTB domain containing 19)
- CAPN2 (calpain 2)
- CCDC159 (coiled-coil domain containing 159)
- CCN1 (cellular communication network factor 1)
- CCN2 (cellular communication network factor 2)
- CEP41 (centrosomal protein 41)
- CHI3L2 (chitinase 3 like 2)
- CLCF1 (cardiotrophin like cytokine factor 1)
- COLEC12 (collectin subfamily member 12)
- CPA4 (carboxypeptidase A4)
- CTHRC1 (collagen triple helix repeat containing 1)
- CTSA (cathepsin A)
- DDAH1 (dimethylarginine dimethylaminohydrolase 1)
- DHRS3 (dehydrogenase/reductase 3)
- DYNLT4 (dynein light chain Tctex-type 4)
- ECH1 (enoyl-CoA hydratase 1)
- FAM184A (family with sequence similarity 184 member A)
- FAP (fibroblast activation protein alpha)
- FLNC (filamin C)
- FOXP1 (forkhead box P1)
- GNG5 (G protein subunit gamma 5)
- GPRC5A (G protein-coupled receptor class C group 5 member A)
- GPX4 (glutathione peroxidase 4)
- H2AC6 (H2A clustered histone 6)
- H2BC4 (H2B clustered histone 4)
- H4C2 (H4 clustered histone 2)
- H4C3 (H4 clustered histone 3)
- H4C4 (H4 clustered histone 4)
- H4C8 (H4 clustered histone 8)
- HCFC1R1 (host cell factor C1 regulator 1)
- HIVEP1 (HIVEP zinc finger 1)
- HSD17B3 (hydroxysteroid 17-beta dehydrogenase 3)
- IER3 (immediate early response 3)
- IGFBP6 (insulin like growth factor binding protein 6)
- IL6ST (interleukin 6 cytokine family signal transducer)
- IRF2BPL (interferon regulatory factor 2 binding protein like)
- IRF9 (interferon regulatory factor 9)
- IST1 (IST1 factor associated with ESCRT-III)
- ITGA2 (integrin subunit alpha 2)
- IVL (involucrin)
- KANSL3 (KAT8 regulatory NSL complex subunit 3)
- KCTD11 (potassium channel tetramerization domain containing 11)
- KLF10 (KLF transcription factor 10)
- LINC00273 (long independently transcribed non-coding RNA 273)
- LINC00486 (long independently transcribed non-coding RNA 486)
- LINC00525 (long independently transcribed non-coding RNA 525)
- LMNA (lamin A/C)
- LPCAT3 (lysophosphatidylcholine acyltransferase 3)
- LTBP3 (latent transforming growth factor beta binding protein 3)
- MESTIT1 (MEST intronic transcript 1, antisense RNA)
- MINDY2 (MINDY lysine 48 deubiquitinase 2)
- MIR1245A (microRNA 1245a)
- MIR1245B (microRNA 1245b)
- MIR181A2HG (MIR181A2 host gene)
- MIR21 (microRNA 21)
- MIR22HG (MIR22 host gene)
- MIR3148 (microRNA 3148)
- MIR3193 (microRNA 3193)
- MIR663B (microRNA 663b)
- MYLIP (myosin regulatory light chain interacting protein)
- NDUFS7 (NADH:ubiquinone oxidoreductase core subunit S7)
- NEAT1 (nuclear paraspeckle assembly transcript 1)
- NEURL2 (neuralized E3 ubiquitin protein ligase 2)
- NPAS2 (neuronal PAS domain protein 2)
- NRP1 (neuropilin 1)
- OLMALINC (oligodendrocyte maturation-associated long intergenic non-coding RNA)
- OTUD5 (OTU deubiquitinase 5)
- OTUD7B (OTU deubiquitinase 7B)
- PCGF2 (polycomb group ring finger 2)
- PDCD1LG2 (programmed cell death 1 ligand 2)
- PITPNC1 (phosphatidylinositol transfer protein cytoplasmic 1)
- PNISR (PNN interacting serine and arginine rich protein)
- PRR7 (proline rich 7, synaptic)
- RARA (retinoic acid receptor alpha)
- RARB (retinoic acid receptor beta)
- RBKS (ribokinase)
- RIN3 (Ras and Rab interactor 3)
- RIPOR3 (RIPOR family member 3)
- RPL26 (ribosomal protein L26)
- RRAD (RRAD, Ras related glycolysis inhibitor and calcium channel regulator)
- RTN4 (reticulon 4)
- RUNX1T1 (RUNX1 partner transcriptional co-repressor 1)
- SCOC (short coiled-coil protein)
- SERPINE1 (serpin family E member 1)
- SH2B1 (SH2B adaptor protein 1)
- SKIL (SKI like proto-oncogene)
- SLC25A35 (solute carrier family 25 member 35)
- SLC2A2 (solute carrier family 2 member 2)
- SLC44A1 (solute carrier family 44 member 1)
- SOCS2 (suppressor of cytokine signaling 2)
- SREBF1 (sterol regulatory element binding transcription factor 1)
- ST3GAL2 (ST3 beta-galactoside alpha-2,3-sialyltransferase 2)
- ST6GALNAC3 (ST6 N-acetylgalactosaminide alpha-2,6-sialyltransferase 3)
- STX1A (syntaxin 1A)
- TAGLN2 (transgelin 2)
- THOC6 (THO complex subunit 6)
- TMEM205 (transmembrane protein 205)
- TNFRSF12A (TNF receptor superfamily member 12A)
- TRIM25 (tripartite motif containing 25)
- UBTF (upstream binding transcription factor)
- USP32 (ubiquitin specific peptidase 32)
- VIM (vimentin)
- WDR81 (WD repeat domain 81)
- ZBTB20 (zinc finger and BTB domain containing 20)
- ZBTB7B (zinc finger and BTB domain containing 7B)
- ZNF367 (zinc finger protein 367)
- ZNF827 (zinc finger protein 827)
- ZSWIM4 (zinc finger SWIM-type containing 4)
